Disease: Van den Ende-Gupta syndrome
Species: Homo sapiens
Database: Alliance of Genome Resources disease annotations
Description: A syndrome characterized by severe contractual arachnodactyly, distinctive facial features, blepharophimosis, and absence of neurological involvement that has material basis in homozygous or compound heterozygous mutation in the SCARF2 gene on chromosome 22q11.21.
Identifier: DOID:0111699
Synonyms: blepharophimosis, arachnodactyly, and congenital contractures; Marden Walker Like Syndrome; Marden-Walker-like syndrome without psychmotor retardation; Marden Walker like syndrome without psychomotor retardation; SCARF2-RELATED CONDITION; VDEGS
Parent terms: is a autosomal recessive disease; is a blepharophimosis; is a syndrome; is a Arachnodactyly; is a Contracture; is a Multiple Abnormalities
Evidence codes: IAGP association of genotype and phenotype

Associated genes (1):
- SCARF2 (scavenger receptor class F member 2): implicated, IAGP
